Organism: Homo sapiens
Source: Probes & Drugs

Targets (8):
- AURKB (aurora kinase B): inhibitor; biochemical pActivity 8.05; drug target
- CSF1R (colony stimulating factor 1 receptor): inhibitor; biochemical pActivity 8.15
- FLT1 (fms related receptor tyrosine kinase 1): inhibitor; biochemical pActivity 8.1
- FLT4 (fms related receptor tyrosine kinase 4): inhibitor; biochemical pActivity 8.05
- KDR (kinase insert domain receptor): inhibitor; biochemical pActivity 8.15
- KIT (KIT proto-oncogene, receptor tyrosine kinase): inhibitor; biochemical pActivity 8.4
- PDGFRA (platelet derived growth factor receptor alpha): inhibitor; biochemical pActivity 9.0
- PDGFRB (platelet derived growth factor receptor beta): inhibitor; biochemical pActivity 7.03

Compound: Chiauranib
